# xanthomatosis

Organism: Homo sapiens
Source: Alliance of Genome Resources disease annotations
Evidence codes: IEA electronic annotation

A lipid storage disease that is characterized by the desposition of yellowish cholesterol-rich material in tendons or other body parts.

Associated genes (1):
- LDLR (low density lipoprotein receptor): implicated via orthology, IEA based on Ldlr (Rno)

Further genes annotated to more specific terms (1):
CYP27A1

Identifier: DOID:3345
Synonyms: xanthelasmatosis; Xanthoma; xanthomas; xanthomatoses
Parent terms: is a lipid metabolism disorder; is a lipid storage disease
Child terms with annotated genes: cerebrotendinous xanthomatosis (1)
